Compounds and their targets, Probes & Drugs
Organism: Homo sapiens

BAS-00387347: ABL1 (biochemical pActivity 6.22); SRC (biochemical pActivity 5.37)
SPP 86: ABL1 (biochemical pActivity 6.24); RET (biochemical pActivity 7.24; cellular pActivity 5.6)
PD091136: ABL1 (biochemical pActivity 6.24); SRC (biochemical pActivity 5.58)
PD091116: ABL1 (biochemical pActivity 6.3); SRC (biochemical pActivity 5.49)
PD134591: ABL1 (biochemical pActivity 6.31); BCR (biochemical pActivity 7.72)
AP-24163: ABL1 (biochemical pActivity 6.32); SRC (biochemical pActivity 5.12)
PD092005: ABL1 (biochemical pActivity 6.39); SRC (biochemical pActivity 6.05)
DPH: ABL1 (biochemical pActivity 6.4)
BAS-0338876: ABL1 (biochemical pActivity 6.4)
PD091142: ABL1 (biochemical pActivity 6.4); SRC (biochemical pActivity 5.92)
PD092003: ABL1 (biochemical pActivity 6.4); SRC (biochemical pActivity 6.48)
PD091114: ABL1 (biochemical pActivity 6.48); SRC (biochemical pActivity 5.28)
PD091088: ABL1 (biochemical pActivity 6.5); SRC (biochemical pActivity 5.39)
PD134588: ABL1 (biochemical pActivity 6.57); BCR (biochemical pActivity 8.59)
WAY-277054: ABL1 (biochemical pActivity 6.57); SRC (biochemical pActivity 6.14)
WAY-352974: ABL1 (biochemical pActivity 6.61)
PD091995: ABL1 (biochemical pActivity 6.66); SRC (biochemical pActivity 7.19)
PD091991: ABL1 (biochemical pActivity 6.71); SRC (biochemical pActivity 6.58)
PD134587: ABL1 (biochemical pActivity 7.04); BCR (biochemical pActivity 8.57)
PD134606: ABL1 (biochemical pActivity 7.05); BCR (biochemical pActivity 9.0)
WAY-277034: ABL1 (biochemical pActivity 7.05); SRC (biochemical pActivity 6.66)
PD091979: ABL1 (biochemical pActivity 7.08); SRC (biochemical pActivity 6.66)
PD091977: ABL1 (biochemical pActivity 7.14); SRC (biochemical pActivity 6.71)
PD091975: ABL1 (biochemical pActivity 7.16); SRC (biochemical pActivity 6.33)
PD091973: ABL1 (biochemical pActivity 7.33); SRC (biochemical pActivity 6.66)
PD134592: ABL1 (biochemical pActivity 7.41); BCR (biochemical pActivity 9.0)
PD134593: ABL1 (biochemical pActivity 7.42); BCR (biochemical pActivity 9.01)
PD082225: ABL1 (biochemical pActivity 7.49); SRC (biochemical pActivity 8.89)
PD134605: ABL1 (biochemical pActivity 7.53); BCR (biochemical pActivity 8.93)
PD134607: ABL1 (biochemical pActivity 7.6); BCR (biochemical pActivity 9.27)
PPY A: ABL1 (biochemical pActivity 7.7)
PD134601: ABL1 (biochemical pActivity 7.73); BCR (biochemical pActivity 9.39)
PD134597: ABL1 (biochemical pActivity 7.75); BCR (biochemical pActivity 9.28)
BCR-ABL1-IN-1: ABL1 (biochemical pActivity 7.77); OPRM1 (cellular pActivity 5.01); KCNH2 (cellular pActivity 5.55)
PD082977: ABL1 (biochemical pActivity 7.8); SRC (biochemical pActivity 9.05)
CHMFL-ABL-039: ABL1 (biochemical pActivity 7.82)
PD134596: ABL1 (biochemical pActivity 7.84); BCR (biochemical pActivity 9.28)
PD134598: ABL1 (biochemical pActivity 7.85); BCR (biochemical pActivity 9.35)
PD147954: ABL1 (biochemical pActivity 7.85); RIN1 (biochemical pActivity 7.85)
PD134594: ABL1 (biochemical pActivity 7.89); BCR (biochemical pActivity 7.89)
